GO term: acetate metabolic process
Species: Rattus norvegicus
Database: Gene Ontology annotations
Description: The chemical reactions and pathways involving acetate, the anion of acetic acid.
Identifier: GO:0006083
Synonyms: acetate metabolism
Parent terms: is a monocarboxylic acid metabolic process
Child terms with annotated genes: acetate biosynthetic process (2)
Aspect: biological process
Evidence codes: ISO sequence orthology

Genes annotated directly (2):
- Aspa (aspartoacylase): involved in, ISO
- Nat8l (N-acetyltransferase 8-like): involved in, ISO

Further genes annotated to more specific terms (2):
- Acss1 (acyl-CoA synthetase short-chain family member 1)
- Acss2 (acyl-CoA synthetase short-chain family member 2)
